# Cdk19

Organism: Mus musculus
Source: miEAA, miRTarBase mature

microRNAs (16):
- mmu-miR-466p-3p
- mmu-miR-466f-3p
- mmu-miR-467f
- mmu-miR-149-5p
- mmu-miR-466d-3p
- mmu-miR-466b-3p
- mmu-miR-340-5p
- mmu-miR-297b-3p
- mmu-miR-466e-3p
- mmu-miR-30e-5p
- mmu-miR-466o-3p
- mmu-miR-466c-3p
- mmu-miR-669f-3p
- mmu-miR-466a-3p
- mmu-miR-466m-3p
- mmu-miR-467g
